mesodermal to mesenchymal transition involved in gastrulation
Danio rerio, ZFIN single-gene phenotypes, by affected structure or process

The epithelial to mesenchymal transition process in which a mesodermal cell loses apical/basolateral polarity, severs intercellular adhesive junctions, degrades basement membrane components and becomes a migratory mesenchymal cell as part of the process of gastrulation.

Identifier: GO:0060809
Parent terms: is a epithelial to mesenchymal transition; is a embryonic morphogenesis; part of gastrulation
Aspect: biological process

Genes whose perturbation gives this phenotype (1):
- tbx16 (T-box transcription factor 16): (disrupted) WT + MO1-tbx16 + MO2-tbx16 ZDB-PUB-110503-11
